IPAF inflammasome complex
Canis lupus familiaris, Gene Ontology annotations

An inflammasome complex that consists of three components, IPAF, NAIP and caspase-1, and includes among its functions the sensing of flagellin derived from Legionella pneumophila, Salmonella typhimurium, Pseudomonas aeruginosa and Shigella flexneri.

Identifier: GO:0072557
Parent terms: is a canonical inflammasome complex
Aspect: cellular component
Evidence codes: IBA biological aspect of ancestor; IEA electronic annotation; ISS sequence or structural similarity

Genes annotated directly (2):
- CASP12 (caspase 12): part of, IBA; IEA
- CASP4 (caspase 4, apoptosis-related cysteine peptidase): part of, IEA; ISS; IBA
